Symbiobacterium thermophilum IAM 14863: curated Gene Ontology annotations
Source: UniProt-GOA
Evidence codes: IPI physical interaction; ISS sequence or structural similarity

biotin biosynthetic process (biological process, GO:0009102)
- STH1872 (8-amino-7-oxononanoate synthase): involved in, ISS

cell redox homeostasis (biological process, GO:0045454)
- STH2395 (Bacilliredoxin STH2395): involved in, ISS

glycerol metabolic process (biological process, GO:0006071)
- glpK (Glycerol kinase): involved in, ISS

8-amino-7-oxononanoate synthase activity (molecular function, GO:0008710)
- STH1872: enables, ISS

glycerol kinase activity (molecular function, GO:0004370)
- glpK: enables, ISS

glycine C-acetyltransferase activity (molecular function, GO:0008890)
- STH1872: enables, ISS

identical protein binding (molecular function, GO:0042802)
- STH1274 (Putative sphingosine-1-phosphate lyase): enables, IPI with UniProtKB:Q67PY4 PMID:20696404

pyridoxal phosphate binding (molecular function, GO:0030170)
- STH1872: enables, ISS
